Organism: Mus musculus
Source: MSigDB 2026.2.Mm, GO biological process

Members (6):
- Hpca (hippocalcin)
- Grin2d (glutamate receptor, ionotropic, NMDA2D (epsilon 4))
- Fyn (Fyn proto-oncogene, Src family tyrosine kinase)
- Lmnb1 (lamin B1)
- Prkn (parkin RBR E3 ubiquitin protein ligase)
- Amigo1 (adhesion molecule with Ig like domain 1)

Set: GOBP_CELLULAR_RESPONSE_TO_L_GLUTAMATE
cellular response to L-glutamate
Exact source: GO:1905232
